Disease: glutaric acidemia type 3
Species: Drosophila melanogaster
Database: Alliance of Genome Resources disease annotations
Description: A peroxisomal disease characterized by isolated accumulation of glutaric acid in the absence of other clinical phenotype that has material basis in homozygous or compound heterozygous mutation in the SUGCT gene on chromosome 7p14.1.
Identifier: DOID:0112246
Synonyms: GA3; GA III; glutaric aciduria 3; Glutaric Aciduria III; glutaric aciduria type 3; Glutaryl-CoA Oxidase Deficiency
Parent terms: is a autosomal recessive disease; is a Glutaric Aciduria; is a peroxisomal disease
Evidence codes: IEA electronic annotation

Associated genes (1):
- CG10877 (uncharacterized protein): implicated via orthology, IEA based on SUGCT (Hsa), Sugct (Mmu)
